Organism: Caenorhabditis elegans
Source: WormBase phenotype annotations

Genes whose perturbation gives this phenotype (4):
- atgl-1 (PNPLA domain-containing protein;Patatin-like phospholipase domain-containing protein atgl-1): (RNAi) WBPaper00044293
- mod-1 (Serotonin-gated chloride channel mod-1): (allele) WBPaper00031915
- nhr-76 (Nuclear hormone receptor family member nhr-76): (RNAi) WBPaper00044293
- ser-6 (G-protein coupled receptors family 1 profile domain-containing protein): (allele) WBPaper00031915

Phenotype: serotonin induced fat reduction variant
Animals retain a significantly greater proportion of their fat upon serotonin treatment, compared to control.
Identifier: WBPhenotype:0001811
Parent terms: is a serotonin resistant; is a serotonin response variant
